Organism: Homo sapiens
Source: GenCC gene-disease validity submissions

Genes (1):
- PROS1 (protein S): definitive (semidominant, ClinGen) PMID:6892911 PMID:7545463

Disease: protein S deficiency
Identifier: MONDO:0002304
